Gene set: ndufa8
Species: Homo sapiens
Database: Harmonizome dataset GeneRIF Biological Term Annotations
Description: NADH dehydrogenase (ubiquinone) 1 alpha subcomplex, 8, 19kDa. The protein encoded by this gene belongs to the complex I 19 kDA subunit family. Mammalian complex I is composed of 45 different subunits. This protein has NADH dehydrogenase activity and oxidoreductase activity. It plays an important role in transfering electrons from NADH to the respiratory chain. The immediate electron acceptor for the enzyme is believed to be ubiquinone. [provided by RefSeq, Jul 2008] (NCBI Entrez Gene Database, 4702)
Set type: biological term
Association: gene-biological term associations from literature-supported statements describing functions of genes
Measurement: association by literature curation

Genes (2):
- NDUFA8 (NADH:ubiquinone oxidoreductase subunit A8)
- NDUFB7 (NADH:ubiquinone oxidoreductase subunit B7)
